Organism: Homo sapiens
Source: CellMarker 2.0
Tissue: Undefined
Condition: normal

Marker genes (6):
- GRIN2B (glutamate ionotropic receptor NMDA type subunit 2B): reported as NMDAR2B; company (PMID )
- Glutaminase: company (PMID )
- SLC17A7 (solute carrier family 17 member 7): reported as VGLUT1; company (PMID ); experiment (PMID 31367015)
- SLC17A6 (solute carrier family 17 member 6): reported as VGLUT2; company (PMID )
- GRIN1 (glutamate ionotropic receptor NMDA type subunit 1): reported as NMDAR1; company (PMID )
- Glutamine synthetase: company (PMID )

Cell type: Glutamatergic neuron, Undefined
Cell Ontology: CL:0000679
Papers: Mapping cis-regulatory chromatin contacts in neural cells links neuropsychiatric disorder risk variants to target genes. Nature genetics 2019 (PMID 31367015)
